Organism: Homo sapiens
Source: Enrichr library Orphanet Augmented 2021
Set type: genes associated with a disease
Resource: http://www.orphadata.org/

Genes (101):
- ADRM1 (ADRM1 26S proteasome ubiquitin receptor)
- ANTKMT (adenine nucleotide translocase lysine methyltransferase)
- AP1S1 (adaptor related protein complex 1 subunit sigma 1)
- ATAD3A (ATPase family AAA domain containing 3A)
- B4GALT2 (beta-1,4-galactosyltransferase 2)
- BCAT2 (branched chain amino acid transaminase 2)
- BOP1 (BOP1 ribosomal biogenesis factor)
- CCDC124 (coiled-coil domain containing 124)
- CENPB (centromere protein B)
- CHCHD6 (coiled-coil-helix-coiled-coil-helix domain containing 6)
- CLTB (clathrin light chain B)
- CLUH (CLUH binding protein of NUMT mRNA)
- COPRS (coordinator of PRMT5 and differentiation stimulator)
- CTU2 (cytosolic thiouridylase subunit 2)
- CYC1 (cytochrome c1)
- DDX54 (DEAD-box helicase 54)
- DOHH (deoxyhypusine hydroxylase)
- DVL1 (dishevelled segment polarity protein 1)
- DYNC2I2 (dynein 2 intermediate chain 2)
- ENDOG (endonuclease G)
- FDX2 (ferredoxin 2)
- FLYWCH2 (FLYWCH family member 2)
- GADD45GIP1 (GADD45G interacting protein 1)
- GFER (growth factor, augmenter of liver regeneration)
- GIPC1 (GIPC PDZ domain containing family member 1)
- GPS1 (G protein pathway suppressor 1)
- HGH1 (HGH1 cochaperone)
- HRAS (HRas proto-oncogene, GTPase)
- HSF1 (heat shock transcription factor 1)
- HSPBP1 (HSPA (Hsp70) binding protein 1)
- ISOC2 (isochorismatase domain containing 2)
- KLC2 (kinesin light chain 2)
- LONP1 (lon peptidase 1, mitochondrial)
- LRFN4 (leucine rich repeat and fibronectin type III domain containing 4)
- MACROD1 (mono-ADP ribosylhydrolase 1)
- MCAT (malonyl-CoA-acyl carrier protein transacylase)
- MLST8 (MTOR associated protein MLST8)
- MRPL12 (mitochondrial ribosomal protein L12)
- MRPL38 (mitochondrial ribosomal protein L38)
- MRPL4 (mitochondrial ribosomal protein L4)
- MRPL41 (mitochondrial ribosomal protein L41)
- MRPS2 (mitochondrial ribosomal protein S2)
- MRPS26 (mitochondrial ribosomal protein S26)
- MRPS34 (mitochondrial ribosomal protein S34)
- MZT2B (mitotic spindle organizing protein 2B)
- NAT14 (N-acetyltransferase 14 (putative))
- NCLN (nicalin)
- NELFB (negative elongation factor complex member B)
- NOC2L (NOC2 like nucleolar associated transcriptional repressor)
- NOC4L (nucleolar complex associated 4 homolog)
- NR2F6 (nuclear receptor subfamily 2 group F member 6)
- PEX10 (peroxisomal biogenesis factor 10)
- PHPT1 (phosphohistidine phosphatase 1)
- POLD2 (DNA polymerase delta 2, accessory subunit)
- POLRMT (RNA polymerase mitochondrial)
- POP7 (POP7 ribonuclease P/MRP subunit)
- PPP1R14B (protein phosphatase 1 regulatory inhibitor subunit 14B)
- PSMC3 (proteasome 26S subunit, ATPase 3)
- PSMD3 (proteasome 26S subunit, non-ATPase 3)
- PTDSS2 (phosphatidylserine synthase 2)
- PTGES2 (prostaglandin E synthase 2)
- PUSL1 (pseudouridine synthase like 1)
- RABL6 (RAB, member RAS oncogene family like 6)
- RANGAP1 (Ran GTPase activating protein 1)
- RBM42 (RNA binding motif protein 42)
- RCC1L (RCC1 like)
- RNF187 (ring finger protein 187)
- RPUSD1 (RNA pseudouridine synthase domain containing 1)
- SAC3D1 (SAC3 domain containing 1)
- SCRIB (scribble planar cell polarity protein)
- SGTA (small glutamine rich tetratricopeptide repeat co-chaperone alpha)
- SLC25A10 (solute carrier family 25 member 10)
- SLC25A22 (solute carrier family 25 member 22)
- SLC27A4 (solute carrier family 27 member 4)
- SLC2A4RG (SLC2A4 regulator)
- SLC33A2 (solute carrier family 33 member 2)
- SLC52A2 (solute carrier family 52 member 2)
- SLX9 (SLX9 ribosome biogenesis factor)
- SNAPC2 (small nuclear RNA activating complex polypeptide 2)
- SRM (spermidine synthase)
- STUB1 (STIP1 homology and U-box containing protein 1)
- TBL3 (transducin beta like 3)
- THAP4 (THAP domain containing 4)
- THOP1 (thimet oligopeptidase 1)
- TMEM201 (transmembrane protein 201)
- TPRN (taperin)
- TRMT61A (tRNA methyltransferase 61A)
- TSR3 (TSR3 ribosome maturation factor)
- UBE2M (ubiquitin conjugating enzyme E2 M)
- USP5 (ubiquitin specific peptidase 5)
- VARS1 (valyl-tRNA synthetase 1)
- WDR18 (WD repeat domain 18)
- WDR5 (WD repeat domain 5)
- YIF1A (Yip1 interacting factor homolog A, membrane trafficking protein)
- YKT6 (YKT6 vesicular SNARE protein)
- ZMYND19 (zinc finger MYND-type containing 19)
- ZNF205 (zinc finger protein 205)
- ZNF579 (zinc finger protein 579)
- ZNF598 (zinc finger protein 598, E3 ubiquitin ligase)
- ZNF777 (zinc finger protein 777)
- ZNHIT2 (zinc finger HIT-type containing 2)

Gene set: Costello syndrome ORPHA:3071
